Organism: Mus musculus
Source: miEAA, GO Annotations indirect mature

microRNAs (14):
- mmu-miR-1264-3p
- mmu-miR-340-5p
- mmu-miR-9-5p
- mmu-miR-7b-5p
- mmu-miR-541-5p
- mmu-miR-5134-5p
- mmu-miR-324-3p
- mmu-miR-149-5p
- mmu-miR-544-5p
- mmu-miR-24-3p
- mmu-miR-1958
- mmu-miR-3069-5p
- mmu-miR-3971
- mmu-miR-223-3p

microRNA set: viral budding (GO:0046755)
